microRNA set: stem cell differentiation (GO:0048863)
Species: Mus musculus
Database: miEAA, GO Annotations indirect mature

microRNAs (135):
- mmu-miR-741-3p
- mmu-miR-216a-5p
- mmu-miR-223-3p
- mmu-miR-466o-3p
- mmu-miR-124-5p
- mmu-miR-26a-5p
- mmu-miR-3097-5p
- mmu-miR-125a-5p
- mmu-miR-1198-5p
- mmu-miR-126a-5p
- mmu-miR-3475-3p
- mmu-miR-34c-5p
- mmu-miR-3086-3p
- mmu-miR-181a-5p
- mmu-miR-466m-3p
- mmu-miR-203-3p
- mmu-miR-190a-5p
- mmu-miR-200b-3p
- mmu-miR-466d-3p
- mmu-let-7c-5p
- mmu-miR-370-3p
- mmu-miR-582-5p
- mmu-miR-466a-3p
- mmu-miR-669f-3p
- mmu-miR-222-3p
- mmu-miR-1191a
- mmu-miR-466l-5p
- mmu-miR-690
- mmu-miR-429-3p
- mmu-miR-669m-3p
- mmu-miR-125b-1-3p
- mmu-miR-684
- mmu-miR-124-3p
- mmu-miR-188-5p
- mmu-miR-466k
- mmu-let-7a-5p
- mmu-miR-546
- mmu-miR-24-3p
- mmu-miR-21a-5p
- mmu-miR-3473c
- mmu-miR-2861
- mmu-miR-467g
- mmu-miR-470-5p
- mmu-miR-3101-5p
- mmu-miR-466p-3p
- mmu-miR-133a-3p
- mmu-miR-3089-5p
- mmu-miR-204-5p
- mmu-miR-1264-3p
- mmu-miR-362-3p
- mmu-miR-362-5p
- mmu-miR-486a-5p
- mmu-miR-1948-3p
- mmu-miR-486b-5p
- mmu-miR-122-5p
- mmu-miR-383-5p
- mmu-miR-669c-3p
- mmu-miR-455-3p
- mmu-miR-490-3p
- mmu-miR-211-5p
- mmu-miR-1192
- mmu-miR-92a-3p
- mmu-miR-329-3p
- mmu-miR-20a-5p
- mmu-miR-5133
- mmu-miR-466i-5p
- mmu-miR-466e-3p
- mmu-miR-221-3p
- mmu-miR-200c-3p
- mmu-miR-692
- mmu-miR-9-5p
- mmu-miR-466n-3p
- mmu-miR-879-5p
- mmu-miR-615-5p
- mmu-miR-467f
- mmu-miR-136-5p
- mmu-miR-141-3p
- mmu-miR-340-5p
- mmu-miR-709
- mmu-let-7b-5p
- mmu-miR-466c-3p
- mmu-miR-1b-5p
- mmu-miR-425-5p
- mmu-miR-3470a
- mmu-miR-758-3p
- mmu-miR-3074-5p
- mmu-miR-17-5p
- mmu-miR-129-5p
- mmu-miR-217-5p
- mmu-miR-1962
- mmu-miR-5101
- mmu-miR-3061-3p
- mmu-miR-15a-5p
- mmu-miR-466f-3p
- mmu-miR-335-3p
- mmu-miR-466q
- mmu-miR-3078-5p
- mmu-miR-149-5p
- mmu-miR-297b-3p
- mmu-miR-193b-3p
- mmu-miR-297a-5p
- mmu-miR-760-3p
- mmu-miR-717
- mmu-miR-134-5p
- mmu-miR-205-5p
- mmu-miR-125b-5p
- mmu-miR-495-3p
- mmu-miR-683
- mmu-miR-344g-3p
- mmu-miR-485-5p
- mmu-miR-466i-3p
- mmu-miR-139-5p
- mmu-miR-5114
- mmu-miR-138-5p
- mmu-miR-338-3p
- mmu-miR-137-3p
- mmu-miR-27a-3p
- mmu-miR-30e-5p
- mmu-miR-324-3p
- mmu-miR-155-5p
- mmu-miR-344-3p
- mmu-miR-296-5p
- mmu-miR-16-5p
- mmu-miR-29b-3p
- mmu-miR-3082-3p
- mmu-miR-142a-3p
- mmu-miR-694
- mmu-miR-214-3p
- mmu-miR-466d-5p
- mmu-miR-712-5p
- mmu-miR-493-3p
- mmu-miR-23a-3p
- mmu-miR-106b-5p
- mmu-miR-494-3p
- mmu-miR-466b-3p
